Organism: Homo sapiens
Source: SignatureDB (Staudt laboratory)

Genes (10):
- BCL6
- DENND3
- ITPKB
- LMO2
- IRAG2
- MME
- MYBL1
- NEK6
- SAMD12
- SERPINA9

Gene set: GCB GT ABC LC
